Organism: Homo sapiens
Source: Harmonizome dataset DISEASES Text-mining Gene-Disease Association Evidence Scores
Set type: disease
Association: gene-disease associations from automated text-mining of biomedical literature
Measurement: association by text-mining

Genes (15):
- D2HGDH (D-2-hydroxyglutarate dehydrogenase)
- IDH1 (isocitrate dehydrogenase (NADP(+)) 1)
- IDH2 (isocitrate dehydrogenase (NADP(+)) 2)
- ATP5PO (ATP synthase peripheral stalk subunit OSCP)
- GLS2 (glutaminase 2)
- ALDH5A1 (aldehyde dehydrogenase 5 family member A1)
- GCDH (glutaryl-CoA dehydrogenase)
- PHGDH (phosphoglycerate dehydrogenase)
- GSS (glutathione synthetase)
- GRIN2A (glutamate ionotropic receptor NMDA type subunit 2A)
- GRIN2B (glutamate ionotropic receptor NMDA type subunit 2B)
- GPX5 (glutathione peroxidase 5)
- GPX4 (glutathione peroxidase 4)
- GPX1 (glutathione peroxidase 1)
- SOD2 (superoxide dismutase 2)

Set: d-2-hydroxyglutaric aciduria
An 2-hydroxyglutaric aciduria that involves developmental delay, seizures, weak muscle tone (hypotonia), and abnormalities in the largest part of the brain (the cerebrum), which controls many important functions such as muscle movement, speech, vision, thinking, emotion, and memory. (Human Disease Ontology, DOID_0050575)
